microRNA set: regulation of wound healing (GO:0061041)
Species: Homo sapiens
Database: miEAA, GO Annotations indirect mature

microRNAs (28):
- hsa-miR-18a-5p
- hsa-miR-545-5p
- hsa-miR-193b-3p
- hsa-miR-2054
- hsa-miR-224-3p
- hsa-miR-215-5p
- hsa-miR-192-5p
- hsa-miR-92a-1-5p
- hsa-miR-5186
- hsa-miR-124-3p
- hsa-miR-16-5p
- hsa-miR-4422
- hsa-miR-193a-3p
- hsa-miR-9-3p
- hsa-miR-1-3p
- hsa-miR-4797-3p
- hsa-miR-19a-3p
- hsa-miR-186-5p
- hsa-miR-23b-3p
- hsa-miR-6835-3p
- hsa-miR-522-3p
- hsa-miR-484
- hsa-miR-4698
- hsa-miR-26b-5p
- hsa-miR-6800-5p
- hsa-miR-19b-3p
- hsa-miR-6780b-3p
- hsa-miR-203a-5p
